# STAG3 (STAG3 cohesin complex component)

Organism: Homo sapiens
Source: TransmiR v3, ChIP-seq

Level 1: binding at a predicted promoter (11):
- hsa-mir-10396a
- hsa-mir-10396b
- hsa-mir-10401
- hsa-mir-12136
- hsa-mir-3648-1
- hsa-mir-3648-2
- hsa-mir-640
- hsa-mir-6724-1
- hsa-mir-6724-2
- hsa-mir-6724-3
- hsa-mir-6724-4

Level 2: binding at a promoter supported by high-throughput data (12):
- hsa-mir-301a
- hsa-mir-3162
- hsa-mir-3181
- hsa-mir-3940
- hsa-mir-454
- hsa-mir-4748
- hsa-mir-4800
- hsa-mir-638
- hsa-mir-663a
- hsa-mir-6793
- hsa-mir-6799
- hsa-mir-8086
